Phenotype: increased basophil cell number
Species: Mus musculus
Database: Mouse Genome Informatics, Mammalian Phenotype annotations of single-gene genotypes
Description: higher than average number of basophils as measured by the percent of the total number of leukocytes
Identifier: MP:0002606
Synonyms: high basophil count; increased basophil count; increased basophil number
Parent terms: is a increased granulocyte number; is a abnormal basophil cell number

Genes whose perturbation gives this phenotype (106):
- Aars2 (alanyl-tRNA synthetase 2, mitochondrial): Aars2<tm1(KOMP)Wtsi>/Aars2<+>
- Abcb4 (ATP-binding cassette, sub-family B member 4): Abcb4<em1(IMPC)H>/Abcb4<em1(IMPC)H>
- Abhd10 (abhydrolase domain containing 10): Abhd10<em1(IMPC)Mbp>/Abhd10<em1(IMPC)Mbp>
- Acan (aggrecan): Acan<tm1b(EUCOMM)Hmgu>/Acan<+>
- Ace (angiotensin I converting enzyme): Ace<tm1.1(KOMP)Vlcg>/Ace<+>
- Acsm1 (acyl-CoA synthetase medium-chain family member 1): Acsm1<em1(IMPC)Mhzh>/Acsm1<em1(IMPC)Mhzh>
- Agtrap (angiotensin II, type I receptor-associated protein): Agtrap<em1(IMPC)Mbp>/Agtrap<em1(IMPC)Mbp>
- Ahcy (S-adenosylhomocysteine hydrolase): Ahcy<tm1b(EUCOMM)Hmgu>/Ahcy<+>
- Alg1 (ALG1 chitobiosyldiphosphodolichol beta-mannosyltransferase): Alg1<tm1b(KOMP)Wtsi>/Alg1<+>
- Alox15 (arachidonate 15-lipoxygenase): Alox15<tm1Fun>/Alox15<tm1Fun> PMID:17043146
- Apof (apolipoprotein F): Apof<tm1.1(KOMP)Vlcg>/Apof<tm1.1(KOMP)Vlcg>
- Art1 (ADP-ribosyltransferase 1): Art1<tm1b(EUCOMM)Wtsi>/Art1<tm1b(EUCOMM)Wtsi>
- Ash1l (ASH1 like histone lysine methyltransferase): Ash1l<tm2b(EUCOMM)Hmgu>/Ash1l<+>
- Bcar3 (breast cancer anti-estrogen resistance 3): Bcar3<em1(IMPC)Mbp>/Bcar3<em1(IMPC)Mbp>
- Boc (BOC cell adhesion associated, oncogene regulated): Boc<tm1b(KOMP)Wtsi>/Boc<tm1b(KOMP)Wtsi>
- Bod1 (biorientation of chromosomes in cell division 1): Bod1<tm1b(KOMP)Wtsi>/Bod1<+>
- Bok (BCL2-related ovarian killer): Bok<tm1b(EUCOMM)Hmgu>/Bok<tm1b(EUCOMM)Hmgu>
- Brix1 (BRX1, biogenesis of ribosomes): Brix1<tm1b(KOMP)Mbp>/Brix1<+>
- Btg1 (BTG anti-proliferation factor 1): Btg1<em1(IMPC)Mbp>/Btg1<em1(IMPC)Mbp>
- Cd1d1 (CD1d1 antigen): Cd1d1<em1(IMPC)H>/Cd1d1<em1(IMPC)H>
- Cdc42ep5 (CDC42 effector protein 5): Cdc42ep5<tm1(KOMP)Wtsi>/Cdc42ep5<tm1(KOMP)Wtsi>
- Cib2 (calcium and integrin binding family member 2): Cib2<tm1b(EUCOMM)Wtsi>/Cib2<tm1b(EUCOMM)Wtsi>
- Cilk1 (ciliogenesis associated kinase 1): Cilk1<tm1b(KOMP)Mbp>/Cilk1<tm1b(KOMP)Mbp>
- Cimip2b (ciliary microtubule inner protein 2B): Cimip2b<tm1(KOMP)Wtsi>/Cimip2b<tm1(KOMP)Wtsi>
- Clcnkb (chloride channel, voltage-sensitive Kb): Clcnkb<em1(IMPC)Mbp>/Clcnkb<em1(IMPC)Mbp>
- Cldn9 (claudin 9): Cldn9<em1(IMPC)H>/Cldn9<em1(IMPC)H>
- Clstn1 (calsyntenin 1): Clstn1<tm1b(EUCOMM)Hmgu>/Clstn1<tm1b(EUCOMM)Hmgu>
- Col17a1 (collagen, type XVII, alpha 1): Col17a1<tm1Tiin>/Col17a1<tm1Tiin> PMID:25310407
- Ctu2 (cytosolic thiouridylase subunit 2): Ctu2<tm1(KOMP)Wtsi>/Ctu2<+>
- Cxcl13 (C-X-C motif chemokine ligand 13): Cxcl13<em2(IMPC)H>/Cxcl13<em2(IMPC)H>
- Eddm3b (epididymal protein 3B): Eddm3b<tm1b(KOMP)Wtsi>/Eddm3b<tm1b(KOMP)Wtsi>
- Emc4 (ER membrane protein complex subunit 4): Emc4<tm1(KOMP)Wtsi>/Emc4<+>
- Enpp3 (ectonucleotide pyrophosphatase/phosphodiesterase 3): Enpp3<tm1Ktak>/Enpp3<tm1Ktak> PMID:25692702
- Epg5 (ectopic P-granules 5 autophagy tethering factor): Epg5<em1(IMPC)H>/Epg5<em1(IMPC)H>
- Eps8l2 (EPS8-like 2): Eps8l2<tm1b(EUCOMM)Wtsi>/Eps8l2<tm1b(EUCOMM)Wtsi>
- Fam229b (family with sequence similarity 229, member B): Fam229b<em1(IMPC)Mbp>/Fam229b<em1(IMPC)Mbp>
- Fancl (Fanconi anemia, complementation group L): Fancl<tm1b(EUCOMM)Hmgu>/Fancl<tm1b(EUCOMM)Hmgu>
- Fbxl18 (F-box and leucine-rich repeat protein 18): Fbxl18<tm1b(EUCOMM)Hmgu>/Fbxl18<tm1b(EUCOMM)Hmgu>
- Fbxl19 (F-box and leucine-rich repeat protein 19): Fbxl19<tm1b(EUCOMM)Wtsi>/Fbxl19<+>
- Fbxo28 (F-box protein 28): Fbxo28<em1(IMPC)Mhzh>/Fbxo28<+>
- Fbxo36 (F-box protein 36): Fbxo36<tm1b(KOMP)Wtsi>/Fbxo36<tm1b(KOMP)Wtsi>
- Fbxo9 (F-box protein 9): Fbxo9<tm1b(EUCOMM)Hmgu>/Fbxo9<tm1b(EUCOMM)Hmgu>
- Fbxw2 (F-box and WD-40 domain protein 2): Fbxw2<tm1b(EUCOMM)Hmgu>/Fbxw2<tm1b(EUCOMM)Hmgu>
- Fbxw8 (F-box and WD-40 domain protein 8): Fbxw8<tm1b(EUCOMM)Hmgu>/Fbxw8<+>
- Fkbp5 (FK506 binding protein 5): Fkbp5<tm1b(KOMP)Wtsi>/Fkbp5<tm1b(KOMP)Wtsi>
- Gcsh (glycine cleavage system protein H (aminomethyl carrier)): Gcsh<em1(IMPC)H>/Gcsh<+>
- Gp9 (glycoprotein 9 platelet): Gp9<tm1.1(KOMP)Vlcg>/Gp9<tm1.1(KOMP)Vlcg>
- Gprc5c (G protein-coupled receptor, family C, group 5, member C): Gprc5c<tm1Yhir>/Gprc5c<tm1Yhir> PMID:21840300
- Has1 (hyaluronan synthase 1): Has1<tm1b(KOMP)Wtsi>/Has1<tm1b(KOMP)Wtsi>
- Hddc2 (HD domain containing 2): Hddc2<em1(IMPC)H>/Hddc2<em1(IMPC)H>
- Hectd1 (HECT domain E3 ubiquitin protein ligase 1): Hectd1<tm1b(EUCOMM)Hmgu>/Hectd1<+>
- Herc4 (hect domain and RLD 4): Herc4<tm1b(KOMP)Wtsi>/Herc4<tm1b(KOMP)Wtsi>
- Herc6 (hect domain and RLD 6): Herc6<tm1b(EUCOMM)Hmgu>/Herc6<tm1b(EUCOMM)Hmgu>
- Hirip3 (HIRA interacting protein 3): Hirip3<tm1.1(KOMP)Mbp>/Hirip3<tm1.1(KOMP)Mbp>
- Hivep1 (human immunodeficiency virus type I enhancer binding protein 1): Hivep1<tm1(KOMP)Mbp>/Hivep1<+>
- Hnrnpd (heterogeneous nuclear ribonucleoprotein D): Hnrnpd<tm1b(KOMP)Wtsi>/Hnrnpd<+>
- Hook3 (hook microtubule tethering protein 3): Hook3<tm1b(NCOM)Mfgc>/Hook3<tm1b(NCOM)Mfgc>
- Ifi44 (interferon-induced protein 44): Ifi44<tm1b(KOMP)Wtsi>/Ifi44<tm1b(KOMP)Wtsi>
- Ikzf1 (IKAROS family zinc finger 1): Ikzf1<tm1Kge>/Ikzf1<tm1Kge> PMID:7923373
- Itch (itchy, E3 ubiquitin protein ligase): Itch<tm1b(EUCOMM)Hmgu>/Itch<tm1b(EUCOMM)Hmgu>
- Itgb2 (integrin beta 2): Itgb2<tm1Bay>/Itgb2<tm1Bay> PMID:8700894
- Kcnj9 (potassium inwardly-rectifying channel, subfamily J, member 9): Kcnj9<tm1b(EUCOMM)Hmgu>/Kcnj9<tm1b(EUCOMM)Hmgu>
- Kcnk13 (potassium channel, subfamily K, member 13): Kcnk13<em1(IMPC)H>/Kcnk13<em1(IMPC)H>
- Kdm1a (lysine (K)-specific demethylase 1A): Kdm1a<tm1(NCOM)Mfgc>/Kdm1a<+>
- Klk4 (kallikrein related-peptidase 4 (prostase, enamel matrix, prostate)): Klk4<tm1.1(KOMP)Vlcg>/Klk4<tm1.1(KOMP)Vlcg>
- Kras (Kras proto-oncogene, GTPase): Kras<tm4.1Bbd>/Kras<tm4.1Bbd> PMID:25359213
- Lama4 (laminin, alpha 4): Lama4<tm1.1(KOMP)Vlcg>/Lama4<tm1.1(KOMP)Vlcg>
- Ldb3 (LIM domain binding 3): Ldb3<tm2b(EUCOMM)Hmgu>/Ldb3<+>
- Limd1 (LIM domains containing 1): Limd1<em1(IMPC)H>/Limd1<em1(IMPC)H>
- Lpin3 (lipin 3): Lpin3<tm1b(KOMP)Wtsi>/Lpin3<tm1b(KOMP)Wtsi>
- Lsm14a (LSM14A mRNA processing body assembly factor): Lsm14a<tm1b(KOMP)Wtsi>/Lsm14a<+>
- Lyn (Lyn proto-oncogene, Src family tyrosine kinase): Lyn<tm1Ard>/Lyn<tm1Ard> PMID:20512127
- Mki67 (antigen identified by monoclonal antibody Ki 67): Mki67<em1(IMPC)Mbp>/Mki67<em1(IMPC)Mbp>
- Mmgt2 (membrane magnesium transporter 2): Mmgt2<tm1b(EUCOMM)Wtsi>/Mmgt2<tm1b(EUCOMM)Wtsi>
- Nexmif (neurite extension and migration factor): Nexmif<em1(IMPC)Tcp>/Y
- Nherf1 (NHERF family PDZ scaffold protein 1): Nherf1<em1(IMPC)H>/Nherf1<em1(IMPC)H>
- Nos3 (nitric oxide synthase 3, endothelial cell): Nos3<em1(IMPC)Mbp>/Nos3<em1(IMPC)Mbp>
- Nsg1 (neuron specific gene family member 1): Nsg1<tm1.1(KOMP)Vlcg>/Nsg1<tm1.1(KOMP)Vlcg>
- Ntrk1 (neurotrophic tyrosine kinase, receptor, type 1): Ntrk1<tm1b(EUCOMM)Wtsi>/Ntrk1<+>
- Opn3 (opsin 3): Opn3<em1(IMPC)Mbp>/Opn3<em1(IMPC)Mbp>
- Otud6a (OTU domain containing 6A): Otud6a<tm1(KOMP)Vlcg>/Otud6a<tm1(KOMP)Vlcg>
- Otud6b (OTU domain containing 6B): Otud6b<tm1b(EUCOMM)Wtsi>/Otud6b<+>
- Parp12 (poly (ADP-ribose) polymerase family, member 12): Parp12<tm1.1(KOMP)Vlcg>/Parp12<tm1.1(KOMP)Vlcg>
- Pfkfb2 (6-phosphofructo-2-kinase/fructose-2,6-biphosphatase 2): Pfkfb2<tm1b(KOMP)Wtsi>/Pfkfb2<tm1b(KOMP)Wtsi>
- Phldb2 (pleckstrin homology like domain, family B, member 2): Phldb2<em1(IMPC)H>/Phldb2<em1(IMPC)H>
- Ppp2r1b (protein phosphatase 2, regulatory subunit A, beta): Ppp2r1b<tm1b(EUCOMM)Wtsi>/Ppp2r1b<tm1b(EUCOMM)Wtsi>
- Ramp1 (receptor (calcitonin) activity modifying protein 1): Ramp1<tm1b(EUCOMM)Wtsi>/Ramp1<tm1b(EUCOMM)Wtsi>
- Rft1 (RFT1 homolog): Rft1<tm1b(KOMP)Wtsi>/Rft1<+>
- Ric8b (RIC8 guanine nucleotide exchange factor B): Ric8b<tm1b(EUCOMM)Hmgu>/Ric8b<+>
- Sirt1 (sirtuin 1): Sirt1<tm1b(EUCOMM)Wtsi>/Sirt1<+>
- Slc7a5 (solute carrier family 7 (cationic amino acid transporter, y+ system), member 5): Slc7a5<em1(IMPC)H>/Slc7a5<+>
- Smoc1 (SPARC related modular calcium binding 1): Smoc1<tm1b(EUCOMM)Wtsi>/Smoc1<+>
- Speg (SPEG complex locus): Speg<tm1b(KOMP)Wtsi>/Speg<+>
- Spink2 (serine peptidase inhibitor, Kazal type 2): Spink2<tm1.1(KOMP)Vlcg>/Spink2<tm1.1(KOMP)Vlcg>
- Stat1 (signal transducer and activator of transcription 1): Stat1<tm2b(EUCOMM)Wtsi>/Stat1<tm2b(EUCOMM)Wtsi>
- Stra6l (STRA6-like): Stra6l<tm1b(KOMP)Wtsi>/Stra6l<tm1b(KOMP)Wtsi>
- Tmem8b (transmembrane protein 8B): Tmem8b<em1(IMPC)Tcp>/Tmem8b<+>
- Tnfrsf1a (tumor necrosis factor receptor superfamily, member 1a): Tnfrsf1a<tm2b(EUCOMM)Wtsi>/Tnfrsf1a<tm2b(EUCOMM)Wtsi>
- Tnip1 (TNFAIP3 interacting protein 1): Tnip1<tm1b(EUCOMM)Hmgu>/Tnip1<tm1b(EUCOMM)Hmgu>
- Tor1b (torsin family 1, member B): Tor1b<em1(IMPC)Mbp>/Tor1b<em1(IMPC)Mbp>
- Tra2a (transformer 2 alpha): Tra2a<tm2b(EUCOMM)Hmgu>/Tra2a<+>
- Ube2u (ubiquitin-conjugating enzyme E2U (putative)): Ube2u<tm1e.1(KOMP)Wtsi>/Ube2u<tm1e.1(KOMP)Wtsi>
- Usp16 (ubiquitin specific peptidase 16): Usp16<tm1b(EUCOMM)Hmgu>/Usp16<+>
- Zfp398 (zinc finger protein 398): Zfp398<em1(IMPC)Mbp>/Zfp398<em1(IMPC)Mbp>
- Zfp503 (zinc finger protein 503): Zfp503<em1(IMPC)Mbp>/Zfp503<+>
- Zswim1 (zinc finger SWIM-type containing 1): Zswim1<tm1b(KOMP)Mbp>/Zswim1<tm1b(KOMP)Mbp>
